Organism: Homo sapiens
Source: MSigDB 2026.2.Hs, GO biological process

Members (5):
SUN1, SUN2, DAB2IP, SRGAP2, SRGAP2C

Set: GOBP_CELL_MOTILITY_INVOLVED_IN_CEREBRAL_CORTEX_RADIAL_GLIA_GUIDED_MIGRATION
cell motility involved in cerebral cortex radial glia guided migration
Exact source: GO:0021814
